# neurotransmitter receptor localization to postsynaptic specialization membrane

Organism: Bos taurus
Source: Gene Ontology annotations
Aspect: biological process
Evidence codes: IBA biological aspect of ancestor; IEA electronic annotation

A process in which a neurotransmitter is transported to, or maintained in, a location within the membrane adjacent to a postsynaptic specialization (e.g. postsynaptic density).

Genes annotated directly (2):
- NETO1 (neuropilin and tolloid like 1): involved in, IBA; IEA
- NETO2 (neuropilin and tolloid like 2): involved in, IBA

Genes annotated directly: involved in, IEA (11):
- DLG2 (discs large MAGUK scaffold protein 2)
- CNIH3 (cornichon family AMPA receptor auxiliary protein 3)
- CACNG3 (calcium voltage-gated channel auxiliary subunit gamma 3)
- DLG4 (discs large MAGUK scaffold protein 4)
- C1QL2 (complement C1q like 2)
- VWC2 (von Willebrand factor C domain containing 2)
- CACNG7 (calcium voltage-gated channel auxiliary subunit gamma 7)
- C1QL3 (complement C1q like 3)
- LHFPL4 (LHFPL tetraspan subfamily member 4)
- RAPSN (receptor associated protein of the synapse)
- ERBB2 (erb-b2 receptor tyrosine kinase 2)

Identifier: GO:0099645
Synonyms: neurotransmitter receptor localisation in postsynaptic specialization membrane
Parent terms: is a protein-containing complex localization; is a receptor localization to synapse; is a regulation of postsynaptic membrane neurotransmitter receptor levels; is a protein localization to postsynaptic specialization membrane
